Organism: Drosophila melanogaster
Source: Alliance of Genome Resources disease annotations
Evidence codes: IEA electronic annotation

Associated genes (8):
- Cht10 (Chitinase 10): implicated via orthology, IEA based on CHIT1 (Hsa)
- Cht11 (Chitinase 11): implicated via orthology, IEA based on CHIT1 (Hsa)
- Cht7 (Chitinase 7): implicated via orthology, IEA based on CHIT1 (Hsa)
- Cht8 (Chitinase 8): implicated via orthology, IEA based on CHIT1 (Hsa)
- Gba1a (Glucocerebrosidase 1a): implicated, CEA (Mi{ET1}Gba1a<MB02296>|P{UAS-hGBA.L444P.mycHis}unspecified) PMID:24020503; CEA (Mi{ET1}Gba1a<MB02296>|P{UAS-hGBA.N370S.mycHis}unspecified) PMID:24020503; CEA (Mi{ET1}Gba1a<MB02296>|Mi{ET1}Gba1b<MB03039>) PMID:24020503 | implicated via orthology, IEA based on GBA1 (Hsa), Gba1 (Mmu)
- Gba1b (Glucocerebrosidase 1b): implicated, CEA (P{TRiP.HMS01893}unspecified) PMID:35857503; CEA (P{UAS-Gba1b.D370S.mycHis}unspecified) PMID:39404383; CEA (Gba1b<KO>) PMID:27852774; 16 more | implicated via orthology, IEA based on GBA1 (Hsa), Gba1 (Mmu)
- PyK (Pyruvate kinase): implicated via orthology, IEA based on PKLR (Hsa)
- Sap-r (Saposin-related): implicated via orthology, IEA based on Psap (Mmu)

Shown not to apply (1):
- Gba1a : not implicated, CEA (Mi{ET1}Gba1a<MB02296>) PMID:31505865

Disease: Gaucher's disease
A sphingolipidosis characterized by deficiency of the enzyme glucocerebrosidase which results in the accumulation of harmful quantities of the glycolipid glucocerebroside throughout the body, especially within the bone marrow, spleen and liver.
Identifier: DOID:1926
Synonyms: acid beta-glucosidase deficiency; acid beta-glucosidase deficiency disease; cerebroside lipidosis syndrome; chronic Gaucher disease; Gaucher disease; Gauchers Disease
Parent terms: is a sphingolipidosis
Child terms with annotated genes: Gaucher's disease type I (2); Gaucher's disease type II (2); Gaucher's disease type III (2); Gaucher's disease perinatal lethal (2); atypical Gaucher's disease due to saposin C deficiency (1)
